Compound: Iso-H-7
Species: Homo sapiens
Database: DSigDB
Evidence: PubChem bioassay activity

Targets (1):
- ATAD5 (ATPase family AAA domain containing 5): Potency 20.5878 uM
